Organism: Mus musculus
Source: Alliance of Genome Resources curated wild-type expression
Aspect: anatomical structure

Genes expressed here (58):
- Amhr2 (anti-Mullerian hormone type 2 receptor): (TS25, RNA in situ)
- Ar (androgen receptor): (TS26, immunohistochemistry) PMID:11735006
- Axin2 (axin 2): (TS25, RNA in situ)
- Baz2a (bromodomain adjacent to zinc finger domain, 2A): (TS25, RNA in situ)
- Bmi1 (Bmi1 proto-oncogene, polycomb ring finger): (TS25, RNA in situ)
- Bmp2 (bone morphogenetic protein 2): (TS25, RNA in situ)
- Cd24a (CD24a antigen): (TS28, RNA in situ); (TS25, RNA in situ)
- Cdh1 (cadherin 1): (TS28, RNA in situ); (TS25, RNA in situ)
- Dnmt1 (DNA methyltransferase 1): (TS26, RNA in situ); (TS23, RNA in situ); 3 more
- Dnmt3a (DNA methyltransferase 3A): (TS26, RNA in situ); (TS25, RNA in situ); 3 more
- Dnmt3b (DNA methyltransferase 3B): (TS23, RNA in situ); (TS24, RNA in situ); 1 more
- Eaf2 (ELL associated factor 2): (TS25, RNA in situ)
- Esrrg (estrogen-related receptor gamma): (TS25, RNA in situ)
- Fgf9 (fibroblast growth factor 9): (TS25, RNA in situ)
- Fzd7 (frizzled class receptor 7): (TS25, RNA in situ)
- Gata2 (GATA binding protein 2): (TS23, RNA in situ); (TS25, RNA in situ)
- Grhl2 (grainyhead like transcription factor 2): (TS25, RNA in situ)
- Ilf3 (interleukin enhancer binding factor 3): (TS25, RNA in situ)
- Itga3 (integrin alpha 3): (TS25, RNA in situ)
- Itga6 (integrin alpha 6): (TS25, RNA in situ)
- Jag1 (jagged 1): (TS25, RNA in situ)
- Kdm1a (lysine (K)-specific demethylase 1A): (TS23, RNA in situ); (TS26, RNA in situ); 4 more
- Kit (Kit proto-oncogene receptor tyrosine kinase): (TS25, RNA in situ)
- Kremen1 (kringle containing transmembrane protein 1): (TS25, RNA in situ)
- Krt14 (keratin 14): (TS25, RNA in situ)
- Krt20 (keratin 20): (TS25, RNA in situ)
- Krt7 (keratin 7): (TS25, RNA in situ)
- Lrp5 (low density lipoprotein receptor-related protein 5): (TS25, RNA in situ); (TS28, RNA in situ)
- Mbd2 (methyl-CpG binding domain protein 2): (TS23, RNA in situ); (TS26, RNA in situ); 2 more
- Mif (macrophage migration inhibitory factor (glycosylation-inhibiting factor)): (TS25, RNA in situ)
- Ndrg2 (N-myc downstream regulated gene 2): (TS23, RNA in situ)
- Nkx3-1 (NK3 homeobox 1): (TS26, RNA in situ); (TS25, RNA in situ)
- Pelo (pelota mRNA surveillance and ribosome rescue factor): (TS25, RNA in situ)
- Ptk2 (PTK2 protein tyrosine kinase 2): (TS25, RNA in situ)
- Rac1 (Rac family small GTPase 1): (TS25, RNA in situ)
- Rgs5 (regulator of G-protein signaling 5): (TS25, RNA in situ)
- Rnf187 (ring finger protein 187): (TS25, RNA in situ)
- Ror2 (receptor tyrosine kinase-like orphan receptor 2): (TS25, RNA in situ)
- Rtn2 (reticulon 2 (Z-band associated protein)): (TS23, RNA in situ)
- Satb1 (special AT-rich sequence binding protein 1): (TS23, RNA in situ)
- Six6 (sine oculis-related homeobox 6): (TS23, RNA in situ)
- Snai3 (snail family zinc finger 3): (TS25, RNA in situ)
- Sprr1a (small proline-rich protein 1A): (TS25, RNA in situ); (TS28, RNA in situ)
- Tmprss2 (transmembrane protease, serine 2): (TS25, RNA in situ)
- Twist1 (twist basic helix-loop-helix transcription factor 1): (TS25, RNA in situ)
- Upk1b (uroplakin 1B): (TS25, RNA in situ)
- Upk3a (uroplakin 3A): (TS25, RNA in situ)
- Wdr77 (WD repeat domain 77): (TS25, RNA in situ)
- Wif1 (Wnt inhibitory factor 1): (TS27, RNA in situ)
- Wnt10a (WNT family member 10A): (TS28, RNA in situ); (TS25, RNA in situ)
- Wnt16 (WNT family member 16): (TS25, RNA in situ)
- Wnt2 (WNT family member 2): (TS28, RNA in situ)
- Wnt2b (wingless-type MMTV integration siteWNT): (TS25, RNA in situ)
- Wnt3a (WNT family member 3A): (TS28, RNA in situ); (TS25, RNA in situ)
- Wnt4 (WNT family member 4): (TS28, RNA in situ); (TS25, RNA in situ)
- Wnt5a (WNT family member 5A): (TS25, RNA in situ); (TS28, RNA in situ)
- Wnt6 (WNT family member 6): (TS25, RNA in situ); (TS28, RNA in situ)
- Wnt7b (WNT family member 7B): (TS25, RNA in situ); (TS28, RNA in situ)

Further genes annotated to more specific terms (3):
- Lef1 (lymphoid enhancer binding factor 1)
- Lrp6 (low density lipoprotein receptor-related protein 6)
- Sema3c (sema domain, immunoglobulin domain (Ig), short basic domain, secreted, (semaphorin) 3C)

Structure: epithelium of dorsal pelvic urethra of male
Identifier: EMAPA:32300
Parent terms: part of epithelium of pelvic urethra of male
Child terms with annotated genes: basal cell layer of dorsal pelvic urethra of male (42); superficial cell layer of dorsal pelvic urethra of male (25); intermediate cell layer of dorsal pelvic urethra of male (39)
